microRNA set: stress fiber (GO:0001725)
Species: Homo sapiens
Database: miEAA, GO Annotations indirect mature

microRNAs (963):
hsa-miR-7-5p, hsa-miR-7-2-3p, hsa-miR-5094, hsa-miR-6784-3p, hsa-miR-6858-3p, hsa-miR-4755-5p, hsa-miR-4705, hsa-miR-6816-5p, hsa-miR-513a-3p, hsa-miR-135a-5p, hsa-miR-3667-3p, hsa-miR-5047, hsa-miR-6130, hsa-miR-892a, hsa-miR-4433a-3p, hsa-miR-483-3p, hsa-miR-6505-3p, hsa-miR-125a-3p, hsa-miR-548s, hsa-miR-2052, hsa-miR-3913-3p, hsa-let-7i-5p, hsa-miR-18a-5p, hsa-miR-513b-3p, hsa-miR-603,
hsa-miR-6747-5p, hsa-miR-490-5p, hsa-miR-4662a-5p, hsa-miR-3174, hsa-miR-650, hsa-miR-6799-5p, hsa-miR-181a-2-3p, hsa-miR-490-3p, hsa-miR-4743-3p, hsa-miR-103a-3p, hsa-miR-8073, hsa-miR-3187-3p, hsa-miR-3160-3p, hsa-miR-1304-3p, hsa-miR-138-5p, hsa-miR-1275, hsa-miR-4793-5p, hsa-miR-4427, hsa-miR-1296-5p, hsa-miR-365a-5p, hsa-miR-1908-5p, hsa-miR-5691, hsa-miR-4766-3p, hsa-miR-6133, hsa-miR-136-5p,
hsa-miR-889-5p, hsa-miR-4649-3p, hsa-miR-3074-5p, hsa-miR-5699-3p, hsa-miR-4729, hsa-miR-95-5p, hsa-miR-221-5p, hsa-miR-6858-5p, hsa-miR-671-5p, hsa-miR-3689c, hsa-miR-4538, hsa-miR-1270, hsa-miR-6743-5p, hsa-miR-4752, hsa-miR-6507-5p, hsa-miR-4270, hsa-miR-3074-3p, hsa-miR-9-5p, hsa-miR-6883-3p, hsa-miR-221-3p, hsa-miR-6758-5p, hsa-miR-6867-5p, hsa-miR-887-5p, hsa-miR-324-5p, hsa-miR-4793-3p,
hsa-miR-5194, hsa-miR-3132, hsa-miR-34b-5p, hsa-miR-520a-3p, hsa-miR-4724-5p, hsa-miR-192-5p, hsa-miR-1-3p, hsa-miR-615-3p, hsa-miR-4441, hsa-miR-181c-3p, hsa-miR-526b-3p, hsa-miR-3184-3p, hsa-miR-502-3p, hsa-miR-27b-5p, hsa-miR-329-3p, hsa-miR-6826-3p, hsa-miR-6768-3p, hsa-miR-6086, hsa-miR-4655-3p, hsa-miR-4786-3p, hsa-miR-7110-3p, hsa-miR-4662b, hsa-miR-1298-5p, hsa-miR-4302, hsa-miR-4444,
hsa-miR-582-3p, hsa-miR-1294, hsa-miR-3619-5p, hsa-miR-3190-3p, hsa-miR-379-5p, hsa-miR-9500, hsa-miR-4330, hsa-miR-4656, hsa-miR-3614-3p, hsa-miR-3609, hsa-miR-6864-5p, hsa-miR-204-5p, hsa-miR-506-5p, hsa-miR-5195-3p, hsa-miR-8063, hsa-miR-25-5p, hsa-miR-4777-3p, hsa-miR-3150b-3p, hsa-miR-924, hsa-miR-3144-3p, hsa-miR-7158-3p, hsa-miR-125a-5p, hsa-miR-100-5p, hsa-miR-6848-3p, hsa-miR-1247-3p,
hsa-miR-4775, hsa-miR-495-3p, hsa-miR-4756-5p, hsa-miR-4641, hsa-miR-3194-3p, hsa-miR-4755-3p, hsa-let-7e-5p, hsa-miR-7847-3p, hsa-miR-145-3p, hsa-miR-1265, hsa-let-7d-5p, hsa-miR-513c-3p, hsa-miR-8485, hsa-miR-28-5p, hsa-miR-4659b-3p, hsa-miR-6778-5p, hsa-miR-497-5p, hsa-miR-3662, hsa-miR-218-5p, hsa-miR-1273h-5p, hsa-miR-6761-3p, hsa-miR-6788-5p, hsa-miR-7162-5p, hsa-miR-6792-5p, hsa-miR-20a-5p,
hsa-miR-149-5p, hsa-miR-4728-5p, hsa-miR-215-5p, hsa-miR-5088-5p, hsa-miR-4804-5p, hsa-miR-6752-5p, hsa-miR-208a-5p, hsa-miR-34a-5p, hsa-miR-7843-3p, hsa-miR-5587-5p, hsa-miR-6715a-3p, hsa-miR-6872-3p, hsa-miR-574-5p, hsa-miR-19a-3p, hsa-miR-3682-3p, hsa-miR-3689a-3p, hsa-miR-765, hsa-miR-3163, hsa-miR-520c-3p, hsa-miR-4734, hsa-miR-514b-5p, hsa-miR-4477b, hsa-miR-20b-5p, hsa-miR-6873-5p, hsa-miR-513c-5p,
hsa-miR-6810-5p, hsa-miR-1185-5p, hsa-miR-4438, hsa-miR-3173-3p, hsa-miR-4687-5p, hsa-miR-4451, hsa-miR-3606-3p, hsa-miR-6791-3p, hsa-miR-663a, hsa-miR-302a-3p, hsa-miR-30e-5p, hsa-miR-7111-5p, hsa-miR-6072, hsa-miR-142-3p, hsa-miR-335-5p, hsa-miR-149-3p, hsa-miR-4722-3p, hsa-miR-367-5p, hsa-miR-7976, hsa-miR-7856-5p, hsa-miR-8070, hsa-miR-6825-5p, hsa-miR-4514, hsa-miR-4292, hsa-miR-6764-5p,
hsa-miR-4774-3p, hsa-miR-3679-3p, hsa-miR-4772-3p, hsa-miR-4703-5p, hsa-miR-520d-3p, hsa-miR-219b-3p, hsa-miR-6813-5p, hsa-miR-6833-3p, hsa-miR-5589-5p, hsa-miR-496, hsa-miR-5186, hsa-miR-371a-5p, hsa-miR-3663-5p, hsa-miR-330-5p, hsa-miR-744-5p, hsa-miR-516b-3p, hsa-miR-6893-5p, hsa-miR-8055, hsa-miR-3692-5p, hsa-miR-6854-3p, hsa-miR-4652-3p, hsa-miR-6792-3p, hsa-miR-376c-5p, hsa-miR-4802-5p, hsa-miR-4694-5p,
hsa-miR-4715-5p, hsa-miR-148b-5p, hsa-miR-146a-5p, hsa-miR-136-3p, hsa-miR-27a-3p, hsa-miR-4683, hsa-miR-4687-3p, hsa-miR-1302, hsa-miR-3691-3p, hsa-miR-4697-3p, hsa-miR-16-1-3p, hsa-miR-6895-3p, hsa-miR-195-5p, hsa-miR-4659a-3p, hsa-miR-4753-3p, hsa-miR-4536-5p, hsa-miR-3614-5p, hsa-miR-6869-5p, hsa-miR-30b-3p, hsa-miR-3165, hsa-miR-6744-5p, hsa-miR-7515, hsa-miR-6829-3p, hsa-miR-516a-3p, hsa-miR-4329,
hsa-miR-6758-3p, hsa-miR-4770, hsa-miR-548e-5p, hsa-miR-6832-3p, hsa-miR-1224-3p, hsa-miR-204-3p, hsa-miR-520h, hsa-miR-3691-5p, hsa-miR-3689b-3p, hsa-miR-3605-5p, hsa-miR-4301, hsa-miR-7155-3p, hsa-miR-6077, hsa-miR-128-1-5p, hsa-miR-4690-3p, hsa-miR-4685-3p, hsa-miR-371b-3p, hsa-miR-6840-3p, hsa-miR-711, hsa-miR-548t-5p, hsa-miR-5693, hsa-miR-4763-3p, hsa-miR-519c-3p, hsa-miR-8064, hsa-miR-4691-5p,
hsa-miR-4685-5p, hsa-miR-148b-3p, hsa-miR-4261, hsa-miR-92b-3p, hsa-miR-6771-5p, hsa-miR-6887-3p, hsa-miR-5001-5p, hsa-miR-4747-5p, hsa-miR-4496, hsa-miR-4647, hsa-miR-4489, hsa-miR-6124, hsa-miR-574-3p, hsa-miR-6821-5p, hsa-miR-197-3p, hsa-miR-6812-3p, hsa-miR-190a-3p, hsa-miR-615-5p, hsa-miR-3199, hsa-miR-6836-5p, hsa-miR-4426, hsa-miR-365b-5p, hsa-miR-6871-3p, hsa-miR-6726-3p, hsa-miR-1236-3p,
hsa-miR-5688, hsa-miR-4328, hsa-miR-4768-5p, hsa-miR-4757-5p, hsa-miR-2392, hsa-miR-15b-3p, hsa-miR-670-5p, hsa-miR-567, hsa-miR-1913, hsa-miR-504-5p, hsa-miR-519d-5p, hsa-miR-6515-3p, hsa-miR-19b-1-5p, hsa-miR-1226-3p, hsa-miR-23a-3p, hsa-miR-3681-3p, hsa-miR-4492, hsa-miR-6510-5p, hsa-miR-6818-3p, hsa-miR-505-3p, hsa-miR-4680-5p, hsa-miR-6891-3p, hsa-miR-2116-3p, hsa-miR-449c-5p, hsa-miR-6790-3p,
hsa-miR-4725-3p, hsa-miR-6871-5p, hsa-miR-6509-3p, hsa-miR-126-3p, hsa-miR-664b-3p, hsa-miR-4257, hsa-miR-141-3p, hsa-miR-29b-2-5p, hsa-miR-214-3p, hsa-miR-5190, hsa-miR-130a-5p, hsa-miR-26b-5p, hsa-miR-3179, hsa-miR-4296, hsa-miR-6738-5p, hsa-miR-376a-5p, hsa-miR-4475, hsa-miR-1276, hsa-miR-6842-3p, hsa-miR-519b-3p, hsa-miR-29a-3p, hsa-miR-1976, hsa-miR-19b-3p, hsa-miR-2278, hsa-miR-23a-5p,
hsa-miR-6883-5p, hsa-miR-4309, hsa-miR-4502, hsa-miR-6783-3p, hsa-miR-200c-5p, hsa-miR-329-5p, hsa-miR-6757-5p, hsa-miR-4717-3p, hsa-miR-581, hsa-miR-6513-5p, hsa-miR-4259, hsa-miR-4515, hsa-miR-4784, hsa-miR-4265, hsa-miR-93-5p, hsa-miR-4298, hsa-miR-424-5p, hsa-miR-1910-3p, hsa-miR-6756-5p, hsa-miR-4661-5p, hsa-miR-6088, hsa-miR-610, hsa-miR-1295b-5p, hsa-miR-7850-5p, hsa-miR-4652-5p,
hsa-miR-373-5p, hsa-miR-6500-3p, hsa-miR-6085, hsa-miR-6748-3p, hsa-miR-423-5p, hsa-miR-582-5p, hsa-miR-6808-5p, hsa-miR-6782-5p, hsa-miR-519a-3p, hsa-miR-450b-5p, hsa-miR-4716-5p, hsa-miR-1915-3p, hsa-miR-10b-5p, hsa-miR-6878-3p, hsa-miR-3136-3p, hsa-miR-1252-3p, hsa-miR-296-3p, hsa-miR-7152-5p, hsa-miR-4421, hsa-miR-6744-3p, hsa-miR-30b-5p, hsa-miR-205-3p, hsa-miR-3170, hsa-miR-4648, hsa-miR-223-3p,
hsa-miR-3149, hsa-miR-24-3p, hsa-miR-4736, hsa-miR-6849-3p, hsa-miR-216b-5p, hsa-miR-93-3p, hsa-miR-3148, hsa-miR-30c-2-3p, hsa-miR-4284, hsa-miR-5698, hsa-miR-511-3p, hsa-miR-6862-3p, hsa-miR-3135b, hsa-miR-548ao-5p, hsa-miR-4452, hsa-miR-620, hsa-miR-30c-5p, hsa-miR-7-1-3p, hsa-miR-3928-3p, hsa-miR-3919, hsa-miR-3908, hsa-miR-6782-3p, hsa-miR-6507-3p, hsa-miR-942-5p, hsa-miR-7106-5p,
hsa-miR-4709-3p, hsa-miR-4802-3p, hsa-miR-648, hsa-miR-146b-3p, hsa-miR-184, hsa-miR-339-5p, hsa-miR-186-5p, hsa-miR-33a-5p, hsa-miR-139-3p, hsa-miR-5006-3p, hsa-miR-587, hsa-miR-153-3p, hsa-let-7c-5p, hsa-miR-24-1-5p, hsa-miR-6818-5p, hsa-miR-3164, hsa-miR-4753-5p, hsa-miR-5011-5p, hsa-miR-1267, hsa-miR-6791-5p, hsa-miR-4446-5p, hsa-miR-4540, hsa-miR-877-5p, hsa-miR-6721-5p, hsa-miR-150-5p,
hsa-miR-29b-3p, hsa-miR-1272, hsa-miR-3173-5p, hsa-miR-1252-5p, hsa-miR-6745, hsa-miR-30a-5p, hsa-miR-764, hsa-miR-3652, hsa-miR-5787, hsa-miR-6847-5p, hsa-miR-138-1-3p, hsa-miR-4742-5p, hsa-miR-3679-5p, hsa-miR-548ax, hsa-miR-6856-5p, hsa-miR-640, hsa-let-7f-5p, hsa-miR-1193, hsa-miR-4726-3p, hsa-miR-6843-3p, hsa-miR-6805-5p, hsa-miR-185-3p, hsa-miR-543, hsa-miR-758-5p, hsa-miR-3672,
hsa-miR-6846-5p, hsa-miR-608, hsa-miR-4509, hsa-miR-26a-5p, hsa-miR-548aw, hsa-miR-6855-5p, hsa-miR-8056, hsa-miR-5193, hsa-miR-3926, hsa-miR-4749-5p, hsa-miR-589-3p, hsa-miR-144-5p, hsa-miR-3617-5p, hsa-miR-1260b, hsa-miR-4446-3p, hsa-miR-21-5p, hsa-miR-3180-3p, hsa-miR-617, hsa-miR-6805-3p, hsa-miR-6814-5p, hsa-miR-211-3p, hsa-miR-5010-5p, hsa-miR-6800-3p, hsa-miR-6835-5p, hsa-miR-4698,
hsa-miR-3913-5p, hsa-miR-3941, hsa-miR-4635, hsa-miR-302e, hsa-miR-527, hsa-miR-6801-5p, hsa-miR-4765, hsa-miR-4500, hsa-miR-143-3p, hsa-miR-4731-5p, hsa-miR-140-3p, hsa-miR-542-3p, hsa-miR-1290, hsa-miR-4316, hsa-miR-7160-5p, hsa-miR-1277-5p, hsa-miR-191-5p, hsa-miR-6511a-5p, hsa-miR-3612, hsa-miR-30d-5p, hsa-miR-378a-5p, hsa-miR-6741-3p, hsa-miR-208b-5p, hsa-miR-372-3p, hsa-miR-346,
hsa-miR-196a-5p, hsa-miR-4638-5p, hsa-miR-200a-3p, hsa-miR-3140-3p, hsa-miR-106b-5p, hsa-miR-7151-3p, hsa-miR-6781-5p, hsa-miR-1250-3p, hsa-miR-29c-3p, hsa-miR-6890-3p, hsa-miR-106b-3p, hsa-miR-4779, hsa-miR-6892-5p, hsa-miR-4433b-5p, hsa-miR-940, hsa-miR-5581-5p, hsa-miR-3198, hsa-miR-6825-3p, hsa-miR-4530, hsa-miR-593-3p, hsa-miR-127-3p, hsa-miR-4646-5p, hsa-miR-4297, hsa-miR-3156-3p, hsa-miR-4717-5p,
hsa-miR-326, hsa-miR-4693-3p, hsa-miR-6861-5p, hsa-miR-145-5p, hsa-miR-320a-3p, hsa-miR-6754-5p, hsa-miR-519e-5p, hsa-miR-2467-5p, hsa-miR-6848-5p, hsa-miR-1305, hsa-miR-5581-3p, hsa-miR-4289, hsa-miR-4701-5p, hsa-miR-15b-5p, hsa-miR-4706, hsa-miR-15a-3p, hsa-miR-499b-3p, hsa-miR-1827, hsa-miR-6864-3p, hsa-miR-7155-5p, hsa-miR-499a-3p, hsa-miR-4279, hsa-miR-1470, hsa-miR-6879-5p, hsa-miR-6742-3p,
hsa-miR-4667-3p, hsa-miR-4762-3p, hsa-miR-4433a-5p, hsa-miR-3936, hsa-miR-525-5p, hsa-miR-4710, hsa-miR-1321, hsa-miR-455-3p, hsa-miR-4668-5p, hsa-miR-4483, hsa-miR-7162-3p, hsa-miR-623, hsa-miR-3942-5p, hsa-miR-375-3p, hsa-miR-3202, hsa-miR-6730-5p, hsa-miR-5196-3p, hsa-miR-4282, hsa-miR-3929, hsa-miR-6832-5p, hsa-miR-18a-3p, hsa-miR-634, hsa-miR-373-3p, hsa-miR-4666a-3p, hsa-miR-383-5p,
hsa-miR-132-3p, hsa-miR-6732-5p, hsa-miR-429, hsa-miR-1260a, hsa-miR-1343-3p, hsa-miR-4428, hsa-miR-6499-3p, hsa-miR-92a-3p, hsa-miR-130b-5p, hsa-miR-19a-5p, hsa-miR-3620-3p, hsa-miR-569, hsa-miR-4311, hsa-miR-4497, hsa-miR-7110-5p, hsa-miR-4695-5p, hsa-miR-15a-5p, hsa-miR-363-5p, hsa-miR-33b-5p, hsa-miR-4681, hsa-miR-23b-5p, hsa-miR-377-5p, hsa-miR-3190-5p, hsa-miR-3122, hsa-miR-6729-3p,
hsa-miR-656-5p, hsa-miR-760, hsa-miR-3613-5p, hsa-miR-501-3p, hsa-miR-3123, hsa-miR-338-5p, hsa-miR-3621, hsa-miR-4287, hsa-miR-6802-3p, hsa-miR-152-3p, hsa-miR-4443, hsa-miR-1912-3p, hsa-miR-486-3p, hsa-miR-4267, hsa-miR-372-5p, hsa-miR-6838-3p, hsa-miR-6127, hsa-miR-302d-3p, hsa-miR-6715b-3p, hsa-miR-5695, hsa-miR-4745-5p, hsa-miR-3615, hsa-miR-6131, hsa-miR-4271, hsa-miR-6838-5p,
hsa-miR-518a-5p, hsa-miR-6831-3p, hsa-miR-16-5p, hsa-miR-210-3p, hsa-miR-6813-3p, hsa-miR-6873-3p, hsa-miR-129-5p, hsa-miR-5089-3p, hsa-miR-7113-5p, hsa-miR-5584-5p, hsa-miR-362-3p, hsa-miR-520e-3p, hsa-miR-6749-3p, hsa-miR-6768-5p, hsa-miR-520g-3p, hsa-miR-197-5p, hsa-miR-23b-3p, hsa-miR-625-5p, hsa-miR-874-3p, hsa-miR-6882-3p, hsa-miR-641, hsa-miR-548ah-5p, hsa-miR-1289, hsa-miR-211-5p, hsa-miR-3918,
hsa-miR-3911, hsa-miR-512-3p, hsa-miR-8057, hsa-let-7b-5p, hsa-miR-4524a-3p, hsa-miR-6842-5p, hsa-miR-1914-3p, hsa-miR-7156-3p, hsa-miR-6828-3p, hsa-miR-4686, hsa-miR-222-3p, hsa-miR-122-5p, hsa-miR-3915, hsa-miR-595, hsa-miR-3151-3p, hsa-miR-3180, hsa-miR-1236-5p, hsa-miR-4680-3p, hsa-miR-4283, hsa-miR-4722-5p, hsa-miR-101-3p, hsa-miR-7849-3p, hsa-miR-7845-5p, hsa-miR-939-3p, hsa-miR-6852-5p,
hsa-miR-6747-3p, hsa-miR-4696, hsa-miR-133a-3p, hsa-miR-6079, hsa-miR-5572, hsa-miR-488-3p, hsa-miR-6783-5p, hsa-miR-125b-5p, hsa-miR-17-3p, hsa-miR-6779-3p, hsa-miR-6812-5p, hsa-miR-761, hsa-miR-6865-3p, hsa-miR-4758-3p, hsa-miR-3191-3p, hsa-miR-195-3p, hsa-miR-7153-5p, hsa-miR-106a-5p, hsa-miR-520b-3p, hsa-miR-6888-5p, hsa-miR-6870-5p, hsa-miR-155-5p, hsa-miR-27b-3p, hsa-miR-452-3p, hsa-miR-411-5p,
hsa-miR-570-3p, hsa-miR-3192-3p, hsa-miR-153-5p, hsa-miR-6820-3p, hsa-miR-4689, hsa-miR-4505, hsa-miR-3196, hsa-miR-4481, hsa-miR-556-5p, hsa-miR-200c-3p, hsa-miR-4435, hsa-miR-3677-3p, hsa-miR-4533, hsa-miR-6884-5p, hsa-miR-4684-5p, hsa-miR-302b-3p, hsa-miR-148a-3p, hsa-miR-520a-5p, hsa-miR-876-5p, hsa-miR-6817-3p, hsa-miR-548az-5p, hsa-miR-122-3p, hsa-miR-135b-3p, hsa-miR-6780b-5p, hsa-miR-1233-5p,
hsa-miR-371b-5p, hsa-miR-944, hsa-miR-658, hsa-miR-4665-5p, hsa-miR-186-3p, hsa-miR-6132, hsa-miR-16-2-3p, hsa-miR-6071, hsa-miR-515-5p, hsa-miR-6779-5p, hsa-miR-6787-5p, hsa-miR-323a-5p, hsa-miR-331-3p, hsa-miR-124-3p, hsa-miR-3152-5p, hsa-miR-4688, hsa-miR-181b-5p, hsa-miR-297, hsa-miR-24-2-5p, hsa-miR-128-2-5p, hsa-miR-3130-3p, hsa-miR-6875-3p, hsa-miR-146b-5p, hsa-miR-376b-5p, hsa-miR-8052,
hsa-miR-340-5p, hsa-miR-1293, hsa-miR-216b-3p, hsa-miR-548c-3p, hsa-miR-3162-3p, hsa-miR-6819-5p, hsa-miR-4796-3p, hsa-miR-200b-3p, hsa-miR-302c-3p, hsa-miR-3685, hsa-miR-1287-5p, hsa-miR-6752-3p, hsa-miR-5008-5p, hsa-miR-6780a-5p, hsa-miR-202-3p, hsa-miR-491-5p, hsa-miR-6837-5p, hsa-miR-133a-5p, hsa-miR-5681a, hsa-miR-6845-3p, hsa-miR-938, hsa-miR-4430, hsa-miR-545-3p, hsa-miR-137-3p, hsa-miR-4276,
hsa-miR-30c-1-3p, hsa-miR-4251, hsa-miR-6778-3p, hsa-miR-4519, hsa-miR-299-5p, hsa-miR-4453, hsa-miR-4744, hsa-miR-433-3p, hsa-miR-3146, hsa-miR-324-3p, hsa-miR-6821-3p, hsa-miR-888-5p, hsa-miR-539-5p, hsa-miR-3167, hsa-miR-4327, hsa-miR-133b, hsa-miR-1255a, hsa-let-7a-5p, hsa-miR-5187-3p, hsa-miR-451b, hsa-miR-876-3p, hsa-miR-3663-3p, hsa-miR-193b-3p, hsa-miR-450a-1-3p, hsa-miR-519d-3p,
hsa-miR-6501-3p, hsa-miR-1909-3p, hsa-miR-660-3p, hsa-miR-762, hsa-miR-550a-3p, hsa-miR-6895-5p, hsa-miR-6836-3p, hsa-miR-4322, hsa-miR-212-3p, hsa-miR-491-3p, hsa-miR-877-3p, hsa-miR-4794, hsa-miR-4739, hsa-miR-193a-3p, hsa-miR-3184-5p, hsa-miR-890, hsa-miR-5093, hsa-miR-379-3p, hsa-miR-5685, hsa-miR-6734-5p, hsa-miR-4673, hsa-miR-365a-3p, hsa-miR-203b-3p, hsa-miR-3934-5p, hsa-miR-4480,
hsa-miR-3144-5p, hsa-miR-96-5p, hsa-miR-7150, hsa-miR-1306-5p, hsa-miR-361-3p, hsa-miR-6516-5p, hsa-miR-193b-5p, hsa-miR-5690, hsa-miR-6807-5p, hsa-miR-6795-3p, hsa-miR-212-5p, hsa-miR-23c, hsa-miR-664a-5p, hsa-miR-6770-5p, hsa-miR-588, hsa-miR-589-5p, hsa-miR-665, hsa-miR-575, hsa-miR-6737-5p, hsa-miR-6129, hsa-miR-2467-3p, hsa-miR-607, hsa-miR-7846-3p, hsa-miR-6886-3p, hsa-miR-19b-2-5p,
hsa-miR-4651, hsa-miR-6806-5p, hsa-miR-1238-3p, hsa-miR-6804-5p, hsa-miR-98-5p, hsa-miR-4691-3p, hsa-miR-7977, hsa-miR-6069, hsa-miR-6759-3p, hsa-miR-6799-3p, hsa-miR-1307-3p, hsa-miR-1255b-5p, hsa-miR-6761-5p, hsa-miR-6727-3p, hsa-miR-1207-5p, hsa-miR-1281, hsa-miR-4308, hsa-miR-4684-3p, hsa-miR-5702, hsa-miR-6734-3p, hsa-miR-875-5p, hsa-miR-4455, hsa-miR-4294, hsa-miR-2115-5p, hsa-miR-6776-5p,
hsa-miR-6891-5p, hsa-miR-4692, hsa-miR-627-3p, hsa-miR-1253, hsa-miR-4723-5p, hsa-miR-338-3p, hsa-miR-4462, hsa-miR-4537, hsa-let-7g-5p, hsa-miR-4510, hsa-miR-4458, hsa-miR-6722-3p, hsa-miR-4707-5p, hsa-miR-216a-3p, hsa-miR-4789-3p, hsa-miR-155-3p, hsa-miR-135a-3p, hsa-miR-6835-3p, hsa-miR-128-3p, hsa-miR-508-3p, hsa-miR-370-5p, hsa-miR-7157-5p, hsa-miR-6790-5p, hsa-miR-5196-5p, hsa-miR-3186-5p,
hsa-miR-583, hsa-miR-10a-5p, hsa-miR-6081, hsa-miR-651-3p, hsa-miR-4740-3p, hsa-miR-3613-3p, hsa-miR-4310, hsa-miR-3120-3p, hsa-miR-299-3p, hsa-miR-130b-3p, hsa-miR-3152-3p, hsa-miR-3180-5p, hsa-miR-4525, hsa-miR-6766-5p, hsa-miR-4498, hsa-miR-4478, hsa-miR-3650, hsa-miR-616-5p, hsa-miR-4676-5p, hsa-miR-485-5p, hsa-miR-1301-3p, hsa-miR-223-5p, hsa-miR-17-5p, hsa-miR-4252, hsa-miR-6746-3p,
hsa-miR-1228-3p, hsa-miR-4768-3p, hsa-miR-6746-5p, hsa-miR-6785-5p, hsa-miR-670-3p, hsa-miR-6733-3p, hsa-miR-676-5p, hsa-miR-484, hsa-miR-411-3p, hsa-miR-489-5p, hsa-miR-2682-5p, hsa-miR-330-3p, hsa-miR-342-3p
